Organism: Drosophila melanogaster
Source: FlyBase gene groups

Members (3):
- Nadk2 (NAD kinase 2, mitochondrial)
- Nadk1a (NAD kinase 1a)
- Nadk1b (NAD kinase 1b)

Gene group: Nad+ kinases (NADK)
Identifier: FBgg0002089
Parent terms: subgroup of Kinases (KIN)
